# GO0045687 positive regulation of glial cell differentiation

Organism: Homo sapiens
Source: miEAA, miRWalk GO mature

microRNAs (13):
hsa-miR-335-5p, hsa-miR-200c-3p, hsa-miR-101-3p, hsa-miR-148b-3p, hsa-miR-183-5p, hsa-miR-34a-5p, hsa-miR-33a-5p, hsa-miR-16-5p, hsa-miR-196a-5p, hsa-miR-320a-3p, hsa-miR-21-5p, hsa-miR-30c-5p, hsa-miR-132-3p
